KMCH-1
Homo sapiens, Enrichr library DepMap CRISPR GeneDependency CellLines 2023

Set type: genes whose CRISPR knockout reduces the fitness of a cancer cell line
Resource: https://depmap.org/

Genes (200):
AARS2, ADAT3, AHCYL1, ALAD, AMY2A, ANAPC7, ANKRD49, ANTXRL, ARF1, ARID2, ARID3B, ATIC, ATP5ME, ATXN10, BAG5, BARD1, BCS1L, BIRC6, BRD7, BTAF1, C1D, C1QBP, C1QTNF4, C3orf38, C8orf33,
CAB39, CACNB3, CAD, CD3D, CDC25A, CELF1, CHTF8, CLDN6, CLTCL1, CNOT7, COA7, COASY, COX5B, COXFA4, CPAMD8, CREBBP, CRYGD, CSK, CTC1, CUL2, DAO, DHODH, DLST, DNAJA2, DNAJB6,
DNAJC19, DPH1, EAF1, EGFR, EIF4H, EPOP, FAF2, FAM120A, FAM50A, FARS2, FEM1A, G6PD, GAB2, GET1, GML, GMNN, GOLGA8R, GPI, GSDMA, GUCA2A, HAPLN2, HDAC1, HIGD2A, HK2, HNF1B,
HNRNPA1, HOXC10, HSPA13, ICE2, IDH3A, IFITM2, IGLON5, ILK, IMPDH2, INSRR, INTS15, KGD4, KIF15, KIF18B, KLF5, KLHDC8A, KRTAP17-1, KRTAP4-3, KRTAP5-1, LARS2, LCE1B, LEMD2, LGALS9, LRRC37A2, LST1,
LUC7L2, MAF1, MAP2K2, MAPRE1, MBTD1, MDM2, MICOS10, MICOS13, MIX23, MRE11, MRPL23, MRPL54, MRPS15, MRPS25, MRPS27, MRPS6, MT1G, MT2A, MTRF1L, MYBL2, NACA2, NCKAP1, NDE1, NDUFA13, NDUFA8,
NDUFB8, NME6, NPEPPS, NRBF2, NSUN4, NUP35, NUSAP1, NXT1, OR10A4, OR4C46, OR4S1, ORC3, OTUB1, PFAS, PGM3, PHF12, PNISR, PPY, PRADC1, PRORP, PTBP1, PTK2, PTMS, QRSL1, RBM12,
RND1, RTTN, SAMD4B, SCGB1D1, SCN5A, SCRT1, SDHA, SDHAF2, SDHB, SEPTIN14, SFTA2, SLC16A1, SLC25A38, SLC25A5, SLC2A1, SLC4A7, SMS, SOCS5, SOWAHC, SP1, SPACA7, SPAG5, SPATA31A7, SPIC, SRSF9,
STIP1, STXBP1, STXBP3, TAF13, TAF6L, TAFAZZIN, THOC6, TIMM8A, TMEM242, TMEM41A, TNNT2, TOR2A, TPRKB, TSPYL5, TUBB4B, UBA6, UBE2A, UMPS, UQCRB, USP18, WDR73, XRCC2, YAP1, YME1L1, ZFP41
